Organism: Drosophila melanogaster
Source: FlyBase gene groups

Kcmf1 ubiquitin ligases (E3-KCMF1) (6):
Kcmf1 CG3526 CG31642 CG31835 CG15286 CG42585

Hect ubiquitin ligases (E3-HECT) (14):
CG3356, CG4238, CG5087, ctrip, Hecw, HERC2, Herc4, HUWE1, hyd, Nedd4, Smurf, Su(dx), Ube3a, Ufd4

Ring-between-ring ubiquitin ligases (E3-RBR) (6):
ari-1, ari-2, CG12362, CG33144, LUBEL, park

Ring domain e3 ubiquitin ligases (E3-RING) (118):
bon, Bre1, Cbl, CG10761, CG10916, CG11360, CG11414, CG12099, CG12477, CG1317, CG13344, CG13442, CG13481, CG13605, CG14435, CG14983, CG15141, CG15814, CG16781, CG17019, CG17329, CG17717, CG17721, CG17991, CG2218,
CG2617, CG2681, CG2991, CG31807, CG32847, CG33552, CG34308, CG34375, CG4080, CG43058, CG4325, CG44271, CG5334, CG5347, CG5555, CG6179, CG6923, CG7376, CG7694, CG7747, CG8141, CG8419, CG9014, CG9855, Cnot4,
dgrn, Diap1, Diap2, dnr1, dor, dx, elfless, elgi, Fancl, gol, gzl, Hakai, hiw, Iru, Kaz, Kpc1, lmgA, Ltn1, mdlc, mei-P26, mib1, mib2, Mkrn1, Mrgn1, msl-2,
Mul1, mura, mus302, neur, nopo, Nse1, Pex10, Pex12, Pex2, Pits, Pli, POSH, Prp19, Rchy1, Rnf11, Rnf146, RNF220, Roc1a, Roc1b, Roc2, roq, Sce, sina, sinah, sip3,
snama, snky, sordd1, sordd2, Sou, stc, STUB1, tey, tn, Topors, Traf6, Trc8, Trim9, Ube4A, Ube4B, Ubr1, Ubr3, Vps11

Unclassified e3 ubiquitin ligases (E3-U) (8):
CG13994 CG14646 CG3894 CG7326 I-3 Neurl4 poe Rabex-5

Gene group: E3 ubiquitin ligases (E3)
Identifier: FBgg0000069
Parent terms: subgroup of Ubiquitin transferases (UBT)
Child terms with annotated genes: Kcmf1 ubiquitin ligases (E3-KCMF1) (6); Hect ubiquitin ligases (E3-HECT) (14); Ring-between-ring ubiquitin ligases (E3-RBR) (6); Ring domain e3 ubiquitin ligases (E3-RING) (118); Unclassified e3 ubiquitin ligases (E3-U) (8)
